Organism: Homo sapiens
Source: Enrichr library Rummagene kinases
Set type: gene sets mined from supplementary tables of open-access papers
Resource: https://rummagene.com/

Genes (24):
- GNAQ (G protein subunit alpha q)
- ERBB4 (erb-b2 receptor tyrosine kinase 4)
- EZH2 (enhancer of zeste 2 polycomb repressive complex 2 subunit)
- ERBB3 (erb-b2 receptor tyrosine kinase 3)
- FLT3 (fms related receptor tyrosine kinase 3)
- GRM3 (glutamate metabotropic receptor 3)
- GNAS (GNAS complex locus)
- FGFR3 (fibroblast growth factor receptor 3)
- FGFR2 (fibroblast growth factor receptor 2)
- IDH2 (isocitrate dehydrogenase (NADP(+)) 2)
- JAK3 (Janus kinase 3)
- FGF3 (fibroblast growth factor 3)
- FBXO4 (F-box protein 4)
- FGF4 (fibroblast growth factor 4)
- FBXW7 (F-box and WD repeat domain containing 7)
- EZH1 (enhancer of zeste 1 polycomb repressive complex 2 subunit)
- GNA11 (G protein subunit alpha 11)
- KIT (KIT proto-oncogene, receptor tyrosine kinase)
- HRAS (HRas proto-oncogene, GTPase)
- GRIN2A (glutamate ionotropic receptor NMDA type subunit 2A)
- KRAS (KRas proto-oncogene, GTPase)
- FGFR4 (fibroblast growth factor receptor 4)
- KDR (kinase insert domain receptor)
- IDH1 (isocitrate dehydrogenase (NADP(+)) 1)

Set: PMC10076948-noac212 Suppl Supplementary material.docx-0-ERBB2 ERBB2
Study: PMC10076948
